Organism: Homo sapiens
Source: miEAA, NPInter mature

microRNAs (2):
hsa-miR-760, hsa-miR-330-3p

microRNA set: RP11-156N15.1
